MPRIP-AS1
Homo sapiens, Enrichr library lncHUB lncRNA Co-Expression

Set type: genes whose expression correlates most with the named gene across public RNA-seq samples
Resource: https://amp.pharm.mssm.edu/lnchub/

Genes (100):
- AFG2A (AAA ATPase AFG2A)
- AGO2 (argonaute RISC catalytic component 2)
- AGO3 (argonaute RISC catalytic component 3)
- AKAP13 (A-kinase anchoring protein 13)
- ALMS1 (ALMS1 centrosome and basal body associated protein)
- ANKRD36 (ankyrin repeat domain 36)
- ANKRD36B (ankyrin repeat domain 36B)
- ANKRD36C (ankyrin repeat domain 36C)
- ANKRD61 (ankyrin repeat domain 61)
- ARID1B (AT-rich interaction domain 1B)
- ARID2 (AT-rich interaction domain 2)
- ATAD2B (ATPase family AAA domain containing 2B)
- BIRC6 (baculoviral IAP repeat containing 6)
- BRWD1 (bromodomain and WD repeat domain containing 1)
- BTBD18 (BTB domain containing 18)
- C11orf65 (chromosome 11 open reading frame 65)
- CCDC144A (coiled-coil domain containing 144A)
- CCDC144NL (CCDC144A N-terminal like (pseudogene))
- CDR1 (cerebellar degeneration related 1)
- CLDN20 (claudin 20)
- DCHS2 (dachsous cadherin-related 2)
- DGKH (diacylglycerol kinase eta)
- EBLN2 (endogenous Bornavirus like nucleoprotein 2)
- ELOA2 (elongin A2)
- ELOA3BP (elongin A3 family member B, pseudogene)
- ELOA3DP (elongin A3 family member D, pseudogene)
- ELOA3P (elongin A3, pseudogene)
- FAT3 (FAT atypical cadherin 3)
- FSIP2 (fibrous sheath interacting protein 2)
- GCNT7 (glucosaminyl (N-acetyl) transferase family member 7)
- GDAP2 (ganglioside induced differentiation associated protein 2)
- GJA9 (gap junction protein alpha 9)
- GPR52 (G protein-coupled receptor 52)
- H2BC13 (H2B clustered histone 13)
- H2BC14 (H2B clustered histone 14)
- H2BC18 (H2B clustered histone 18)
- H2BC7 (H2B clustered histone 7)
- H4C5 (H4 clustered histone 5)
- HELZ (helicase with zinc finger)
- IGSF10 (immunoglobulin superfamily member 10)
- INO80D (INO80 complex subunit D)
- LCOR (ligand dependent nuclear receptor corepressor)
- LDHAL6B (lactate dehydrogenase A like 6B)
- MBD5 (methyl-CpG binding domain protein 5)
- MGA (MAX dimerization protein MGA)
- MTX3 (metaxin 3)
- NEBL (nebulette)
- NFAT5 (nuclear factor of activated T cells 5)
- NOTCH2NLA (notch 2 N-terminal like A)
- OCLM
- ODAD2 (outer dynein arm docking complex subunit 2)
- OR10D3 (olfactory receptor family 10 subfamily D member 3)
- OR13H1 (olfactory receptor family 13 subfamily H member 1)
- OR2D2 (olfactory receptor family 2 subfamily D member 2)
- OR8B4 (olfactory receptor family 8 subfamily B member 4)
- OR8B8 (olfactory receptor family 8 subfamily B member 8)
- PBOV1 (prostate and breast cancer overexpressed 1)
- POU5F2 (POU domain class 5, transcription factor 2)
- PRSS48 (serine protease 48)
- RBM15 (RNA binding motif protein 15)
- RC3H1 (ring finger and CCCH-type domains 1)
- RGPD5 (RANBP2 like and GRIP domain containing 5)
- RGPD6 (RANBP2 like and GRIP domain containing 6)
- SHPRH (SNF2 histone linker PHD RING helicase)
- SLC60A2 (solute carrier family 60 member 2)
- SLC9C1 (solute carrier family 9 member C1)
- SPDYE1 (speedy/RINGO cell cycle regulator family member E1)
- SPDYE16 (speedy/RINGO cell cycle regulator family member E16)
- SPDYE2 (speedy/RINGO cell cycle regulator family member E2)
- SPDYE2B (speedy/RINGO cell cycle regulator family member E2B)
- SPDYE5 (speedy/RINGO cell cycle regulator family member E5)
- TAS2R13 (taste 2 receptor member 13)
- TAS2R19 (taste 2 receptor member 19)
- TAS2R20 (taste 2 receptor member 20)
- TAS2R3 (taste 2 receptor member 3)
- TAS2R30 (taste 2 receptor member 30)
- TAS2R31 (taste 2 receptor member 31)
- TAS2R39 (taste 2 receptor member 39)
- TAS2R4 (taste 2 receptor member 4)
- TAS2R43 (taste 2 receptor member 43)
- TAS2R46 (taste 2 receptor member 46)
- TAS2R50 (taste 2 receptor member 50)
- TEX47 (testis expressed 47)
- TNRC6B (trinucleotide repeat containing adaptor 6B)
- TSHZ2 (teashirt zinc finger homeobox 2)
- TYW5 (tRNA-yW synthesizing protein 5)
- UBN2 (ubinuclein 2)
- VPS13B (vacuolar protein sorting 13 homolog B)
- WDPCP (WD repeat containing planar cell polarity effector)
- WDR27 (WD repeat domain 27)
- ZBED6 (zinc finger BED-type containing 6)
- ZFHX4 (zinc finger homeobox 4)
- ZNF124 (zinc finger protein 124)
- ZNF236 (zinc finger protein 236)
- ZNF286A (zinc finger protein 286A)
- ZNF407 (zinc finger protein 407)
- ZNF451 (zinc finger protein 451)
- ZNF460 (zinc finger protein 460)
- ZNF805 (zinc finger protein 805)
- ZNF852 (zinc finger protein 852)
